# Cidofovir

Organism: Homo sapiens
Source: DSigDB
Evidence: PubChem bioassay activity

Targets (1):
- ESR1 (estrogen receptor 1): Potency 9.5205 uM; Potency 26.6032 uM
